fgf3
Danio rerio, FishEnrichr library GO Biological Process 2018

Set type: genes annotated to a Gene Ontology biological process

Genes (53):
- acana (aggrecan a)
- acanb (aggrecan b)
- adarb1a (adenosine deaminase RNA specific B1a)
- agrn (agrin)
- barhl1a (BarH like homeobox 1a)
- barhl1b (BarH like homeobox 1b)
- bmp2b (bone morphogenetic protein 2b)
- cables1 (Cdk5 and Abl enzyme substrate 1)
- cdh2 (cadherin 2, type 1, N-cadherin (neuronal))
- cntn2 (contactin 2)
- dagla (diacylglycerol lipase, alpha)
- daglb (diacylglycerol lipase, beta)
- dnmt3bb
- ecrg4a (ECRG4 augurin precursor a)
- ecrg4b (ECRG4 augurin precursor b)
- fgf17 (fibroblast growth factor 17)
- fgf24 (fibroblast growth factor 24)
- fmr1 (fragile X messenger ribonucleoprotein 1)
- gfi1ab (growth factor independent 1A transcription repressor b)
- gfra3 (GDNF family receptor alpha 3)
- gfra4a (GDNF family receptor alpha 4a)
- gfral (GDNF family receptor alpha like)
- glra1 (glycine receptor, alpha 1)
- gria2a (glutamate ionotropic receptor AMPA type subunit 2a)
- hsbp1b (heat shock factor binding protein 1b)
- il4r.1 (interleukin 4 receptor, tandem duplicate 1)
- kif11 (kinesin family member 11)
- kmt2a (lysine methyltransferase 2A)
- lepa (leptin a)
- lepr (leptin receptor)
- lzic (leucine zipper and CTNNBIP1 domain containing)
- mdkb (midkine b)
- mob1a (MOB kinase activator 1A)
- msi1
- nbeaa (neurobeachin a)
- nono (non-POU domain containing, octamer-binding)
- ntrk3a (neurotrophic tyrosine kinase, receptor, type 3a)
- pax2a (paired box 2a)
- pax2b (paired box 2b)
- ptn (pleiotrophin)
- sema3d (sema domain, immunoglobulin domain (Ig), short basic domain, secreted, (semaphorin) 3D)
- smo (smoothened, frizzled class receptor)
- sox1a (SRY-box transcription factor 1a)
- sox1b (SRY-box transcription factor 1b)
- sox8a (SRY-box transcription factor 8a)
- sox8b (SRY-box transcription factor 8b)
- stmn2a (stathmin 2a)
- stmn2b (stathmin 2b)
- tfpi2 (tissue factor pathway inhibitor 2)
- tpp1 (tripeptidyl peptidase I)
- unc119a1 (unc-119 lipid binding chaperone a1)
- unc119b (unc-119 lipid binding chaperone B)
- vwc2l (von Willebrand factor C domain containing 2 like)
